Organism: Homo sapiens
Source: Harmonizome dataset CCLE Cell Line Gene CNV Profiles
Set type: cell line
Association: gene-cell line associations by copy number variation of gene across cell lines
Measurement: copy number variation by microarray

High copy number (335):
SEL1L2, PCDH1, WDFY4, PRSS42P, ZDHHC15, CRHR1, LINC01193, NF1P2, BLTP3B, DUX4L4, YWHAQ, NTNG1, GPR158, ADAM17, FRG2, LOC729737, CD99L2, FAM47B, MAGEB16, FAM47A, TMEM47, CFAP47, LINC01281, DUSP21, CYBB,
XK, DYNLT3, FAM47C, MID1IP1, DIPK2B, OTC, PPP1R2C, GPR82, NYX, GPR34, KRABD4, ZNF285, FUNDC1, SRPX, RPGR, MAOB, NDP, MAOA, MZT2A, LOC100132831, DDX3X, USP9X, H2AP, PORCN, NUDT11,
SYP, GRIPAP1, KCND1, WDR45, PRAF2, FTSJ1, SLC38A5, OTUD5, PLP2, PRICKLE3, TFE3, CCDC120, GPKOW, MAGED1, XAGE5, LANCL3, CASK, CHST7, ATP6AP2, MED14, CXorf38, MPC1L, BCOR, LOC642929, ZNF674-AS1,
BMP15, DGKK, GSPT2, WAS, TBC1D25, NUDT10, GAGE12H, GLOD5, EBP, GAGE1, GAGE6, WDR13, GAGE12C, GAGE12G, SUV39H1, RBM3, GAGE12D, GAGE12B, GAGE12E, SLC35A2, PPP1R3F, FOXP3, PCSK1N, MAGIX, GAGE12J,
GAGE12I, GAGE2A, PIM2, PQBP1, GAGE2C, GAGE2D, GAGE12F, TIMM17B, GAGE2E, GAGE7, GAGE2B, ERAS, GAGE4, GAGE13, PAGE1, GAGE8, GAGE5, UXT, CXXC1P1, UXT-AS1, SPANXN5, EFHC2, SLC9A7, RP2, LINC01545,
ZNF674, KDM6A, CCNB3, AKAP4, ZNF182, CCDC22, ZNF81, HDAC6, SSX5, GATA1, ELK1, CFP, XAGE3, PRRG1, NR0B1, MIR548F5, ZNF41, TIMP1, MIR4769, ARAF, PAGE4, SHROOM4, CACNA1F, SSX1, SSX3,
MAGEB3, MAGEB4, MAGEB2, MAGEB1, TUBA3D, JADE3, RGN, MAGEE1, MIR548M, SMC1A, RIBC1, HSD17B10, KDM5C, TSPYL2, GPR173, PPP4R3C, SYN1, ZNF157, SNORA11C, TAF9B, USP27X-DT, USP27X, MIR500A, MIR502, MIR500B,
MIR362, MIR660, MIR532, MIR188, MIR501, ZNF630, SSX7, SSX8P, TASL, GK, UBA1, CDK16, USP11, INE1, RBM10, NDUFB11, PBDC1, TENT5D, TBX22, MIR4328, RTL3, P2RY10, ITM2A, LPAR4, CYSLTR1,
GPR174, TTC3P1, MAGEE2, MIR221, MIR222, GOLGA8DP, IQSEC2, VENTXP1, CLCN5, RPS26P11, TAB3, GOLGA6L1, CDX4, NAP1L6P, NAP1L2, MIR98, MIRLET7F2, DCAF8L2, MAGEB10, RLIM, MAGEB6, MAGEB18, PGK1, RIMS1, MAP2K4P1,
PABPC1L2B, PABPC1L2A, DCAF8L1, MIR374A, MIR545, XIST, MIR374B, ZCCHC13, MIR374C, MIR421, TSPAN7, ERCC6L, FLJ44635, PIN4, RTL5, FTHL17, BRWD3, PGAM4, COX7B, MAGT1, ATP7A, SLC16A2, JPX, NEXMIF, NALF2,
PJA1, CITED1, RPS4X, PHKA1, GCNA, CXCR3, ATRX, FTX, SSX6P, PDZD11, AWAT1, P2RY4, LINC00891, LOC100132741, OGT, INGX, CXorf65, SNX12, FOXO4, IL2RG, HDAC8, MED12, NLGN3, GDPD2, DLG3,
TEX11, HUWE1, FGF16, TSIX, EFNB1, FAM120C, ARR3, RAB41, TAF1, ITGB1BP2, ZMYM3, NONO, GJB1, SLC7A3, NHSL2, ABCB7, FAM117B, SUGP2, KIF4A, SLC25A42, CHIC1, YIPF6, ARMC6, MIR1468, DST,
ITIH1, FRMD8P1, GNL3, SPCS1, SNORD19B, NEK4, SNORD19, GLT8D1, SNORD69, STARD8, IQCF6, IQCF3, TEX264, IQCF4P, GRM2, DUSP7, LINC00696, IQCF1, IQCF5, IQCF2, ICA1L, DCAF1, MIR384, MIR4787, GLYCTK,
MIR135A1, MANF, RBM15B, TMEM161A, SELENOK, ACTR8, CHDH, STIMATE, STIMATE-MUSTN1, MUSTN1

Low copy number (307):
LOC285692, FREM3, LINC00974, ATAD1, RDM1, KLLN, PTEN, CFL1P1, LOC388692, LHFPL1, SAP30L-AS1, FRS2, G6PC3, HDAC5, LSM12, TNFSF8, FRG2B, STAG1, SORBS2, COL27A1, KCNQ1, CNOT4, RBM19, PIP5K1B, LATS1,
PPA2, GALNT10, EPSTI1, OR51A7, PLCG2, GARIN6, LOC339166, LOC257396, MOCS2, MECP2, ZAN, FCGBP, MIR3202-2, MIR3202-1, IRAK1, MIR718, L1CAM, MIR105-2, MIR767, MIR105-1, H2BC18, DNAH7, ZNF275, MAGEA1, BGN,
TMEM187, SNORA70, RPL10, SLC10A3, ATP6AP1, FAM50A, GDI1, TAFAZZIN, DNASE1L1, LAGE3, PLXNA3, BRCC3, CMC4, MTCP1, FUNDC2, RAB39B, GABRQ, IDS, SSR4, PDZD4, HCFC1, NAA10, RENBP, AVPR2, ARHGAP4,
CTAG2, SMIM9, MTUS2, FATE1, BRCA1, EOLA1, EOLA1-DT, ATXN1, ZFP92, DUSP9, OPN1LW, IDH3G, PLXNB3, SRPK3, PNCK, BCAP31, ABCD1, FAM3A, G6PD, IKBKG, SNORA36A, MIR664B, SNORA56, SLC6A8, CETN2,
MAGEA3, VMA21, GPR50, MIR4330, CNGA2, TREX2, CCNQ, DKC1, ADGRD1, MIR452, MAGEA4, MAGEA10, MAGEA12, STARD13, MAGEA11, TMEM185A, FMR1-AS1, FMR1, EMD, TEX28, TKTL1, F8, GAB3, MAGEA5P, LOC100533997,
OPN1MW2, OPN1MW, FMR1NB, OBI1-AS1, PGAP1, MPP1, GABRE, SPANXB1, CSAG1, PASD1, PRRG3, SLITRK4, ATP2B3, VBP1, LDOC1, SPANXC, MAGEC3, CDR1, SOX3, LINC00632, MIR548I4, UBE2NL, MAGEC2, SPANXN4, HAUS7,
UBL4A, MIR764, MIR1912, LUZP4, MIR1264, IL13RA2, MIR1911, MIR448, MIR1298, SNORA35, SLC25A33, SLITRK2, MIR508, MIR506, MIR507, MIR514B, MIR891A, MIR890, MIR891B, MIR888, MIR509-1, MIR510, MIR509-2, MIR509-3, MAGEC1,
PRAMEF11, SRD5A1P1, MAGEA6, CDCA7L, SMIM10L2A, ZNF449, INTS6L, BRS3, CD40LG, ARHGEF6, HTATSF1, MIR934, MAP7D3, FHL1, SNORD61, ADGRG4, MIR892B, MIR892A, RIPPLY1, MORC4, SPANXN3, ZDHHC9, PSMD10, COL4A5, PRPS1,
FGF13, SPANXD, ZIC3, DNAAF6, RBM41, MIR4329, CXorf66, MIR505, MIR320D2, LINC00892, MMGT1, GPR101, SLC9A6, RBMX, RAB33A, MIR514A2, MIR514A3, UTP14A, CLDN2, TBC1D8B, PWWP3B, RADX, TCEAL3, TCEAL1, TCEAL4,
XPNPEP2, SASH3, IRS4, TEX13B, TSC22D3, VSIG1, TRPC5OS, FGF13-AS1, MIR504, AMOT, ETDB, ZNF75D, CT45A6, NXF4, GPRASP2, AGTR2, PLS3, CT83, RBMXL3, SLC6A14, SLC25A14, RBMX2, GPR119, AIFM1, ZNF280C,
SPANXN1, BCORL1, RNF128, TMEM31, BEX2, TCEAL9, TCEAL7, RAB40A, BEX3, TCEAL5, BEX4, TCEAL8, SPANXN2, APLN, COL4A6, ALG13, MIR503, MIR542, MIR424, MIR450B, MIR450A2, MIR503HG, MIR450A1, PLAC1, LINC00629,
CT55, SMIM10L2B, VGLL1, SAGE1, TCEAL6, BEX5, RAB40AL, GPRASP1, ARMCX5, TMSB15A, GPRASP3, LINC00630, ARMCX5-GPRASP2, BEX1, MIR1277, ENOX2, USP26, GPC4, TFDP3, OR13H1, ELF4, ESX1, MORF4L2-AS1, MORF4L2, DLG2,
TMSB15B, KCNE5, NXT2, GUCY2F, SERTM2, ATG4A, NUP62CL

Gene set: RPMI7951
Human skin malignant melanoma cells that can be ordered from ATCC. This is a hyperdiploid human cell line with the modal chromosome number of 49, occurring in 24% of cells. Polyploid cells occurred at 22%, which is high. Cells are adherent, and were first harvested in 1971 from a metastatic site in a lymph node. (Experimental Factor Ontology, EFO_0005712)
